Gene list: LINC02410
Species: Homo sapiens
Database: Enrichr library lncHUB lncRNA Co-Expression
Set type: genes whose expression correlates most with the named gene across public RNA-seq samples
Resource: https://amp.pharm.mssm.edu/lnchub/

Genes (100):
ABHD14A-ACY1 ACADM ACOT11 ACSF2 ACY1 AGMAT AGXT2 AIF1L ALDH6A1 ALDOB AQP2 ARHGAP24 ARMH4 ASB4 AXDND1 BBOF1 BHMT BKGD C2CD2 CASR CDH16 CELA1 CIMIP2B CLCN5 CLDN19
CRYL1 CTXN3 CYFIP2 CYP21A2 CYS1 DUSP9 EGF EMX1 ENPP6 ESRRB ESRRG FAM151A FDX1 FDXR GALM GATM GGACT GLYAT GLYATL1 HAO2 HIBCH HOGA1 HOXD8 HSD3B2 KCNJ1
KL LYVE1 MAP3K15 MIOX MSRA MYRFL NOX4 NPHS1 NPHS2 NR5A1 NTN4 OVCH2 PAQR5 PBLD PCK1 PEBP1 PEPD PIGC PLCL1 PRODH2 PRR35 PTH1R RNF212B SAT2 SERPINA5
SHOC1 SLC12A1 SLC12A3 SLC13A3 SLC16A12 SLC22A13 SLC22A6 SLC22A8 SLC24A1 SLC34A1 SLC34A3 SLC36A2 SLC5A12 SLC60A1 SLC7A13 SLC7A9 SLC8B1 SUCLG1 TCF21 TMEM174 TMEM207 TMEM72 UGT2B7 UMOD XPNPEP2
